Organism: Homo sapiens
Source: miEAA, MNDR precursor

microRNAs (8):
hsa-mir-19b-1, hsa-mir-92a-1, hsa-mir-146a, hsa-mir-19a, hsa-mir-17, hsa-mir-20a, hsa-mir-122, hsa-mir-375

microRNA set: Carcinoma thyroid anaplastic
